Organism: Rattus norvegicus
Source: Gene Ontology annotations
Aspect: biological process
Evidence codes: ISO sequence orthology

Genes annotated directly (2):
- Nr1h3 (nuclear receptor subfamily 1, group H, member 3): involved in, ISO
- Idua (alpha-L-iduronidase): acts upstream of or within, ISO

GO term: negative regulation of secretion of lysosomal enzymes
Any process that decreases the rate, frequency or extent of secretion of lysosomal enzymes, the controlled release of lysosomal enzymes by a cell.
Identifier: GO:0090341
Parent terms: is a negative regulation of protein secretion; is a regulation of secretion of lysosomal enzymes
Regulates: negatively regulates secretion of lysosomal enzymes
